Stomach_D?Errico09_28genes
Homo sapiens, GeneSigDB

Table 4 ? List of genes differentially expressed in gastric cancers with and without MSI. (MMR) is mismatch repair; (MSI) is microsatellite instability 

Tissue: Stomach
Study organism: Human
Platform: Affymetrix human genome U133 (HG-U133A and HG-133B)
Source paper: PMID 19081245, Table41

Genes (19):
- ANXA2P2 (annexin A2 pseudogene 2)
- ATP5ME (ATP synthase membrane subunit e)
- COXFA4L3 (cytochrome c oxidase associated subunit FA4L3)
- CXCL1 (C-X-C motif chemokine ligand 1)
- CXCL8 (C-X-C motif chemokine ligand 8)
- HLA-G (major histocompatibility complex, class I, G)
- IER3 (immediate early response 3)
- IGHA1 (immunoglobulin heavy constant alpha 1)
- IGHG1 (immunoglobulin heavy constant gamma 1 (G1m marker))
- IGKC (immunoglobulin kappa constant)
- JCHAIN (joining chain of multimeric IgA and IgM)
- LYZ (lysozyme)
- OLFM4 (olfactomedin 4)
- PHLDA2 (pleckstrin homology like domain family A member 2)
- RPL22L1 (ribosomal protein L22 like 1)
- S100A4 (S100 calcium binding protein A4)
- SERPINB5 (serpin family B member 5)
- SFN (stratifin)
- TFF3 (trefoil factor 3)
